# conditioned taste aversion

Organism: Mus musculus
Source: Gene Ontology annotations
Aspect: biological process
Evidence codes: IEA electronic annotation; IMP mutant phenotype; ISO sequence orthology

A conditioned aversion to a specific chemical compound as a result of that compound being coupled with a noxious stimulus.

Genes annotated directly (7):
- Ahr (aryl-hydrocarbon receptor): involved in, ISO
- Chrnb2 (cholinergic receptor nicotinic beta 2 subunit): acts upstream of or within, IMP PMID:11955523
- Drd1 (dopamine receptor D1): acts upstream of or within, IMP PMID:15932618
- Fos (Fos proto-oncogene, AP-1 transcription factor subunit): involved in, IEA
- Grin1 (glutamate receptor, ionotropic, NMDA1 (zeta 1)): acts upstream of or within, IMP PMID:16101757
- Grm7 (glutamate receptor, metabotropic 7): acts upstream of or within, IMP PMID:9920659
- Tbr1 (T-box brain transcription factor 1): acts upstream of or within, IMP PMID:24441682

Identifier: GO:0001661
Parent terms: is a feeding behavior; is a associative learning
